Set: PMC4496176-oncotarget-06-8687-s002.xls-prostate up-regulated-Unnamed 27
Species: Homo sapiens
Database: Enrichr library Rummagene signatures
Study: PMC4496176
Set type: gene sets mined from supplementary tables of open-access papers
Resource: https://rummagene.com/

Labelled up (34):
- VARS1 (valyl-tRNA synthetase 1)
- HARS2 (histidyl-tRNA synthetase 2, mitochondrial)
- YARS2 (tyrosyl-tRNA synthetase 2)
- NARS1 (asparaginyl-tRNA synthetase 1)
- DARS1 (aspartyl-tRNA synthetase 1)
- RARS1 (arginyl-tRNA synthetase 1)
- YARS1 (tyrosyl-tRNA synthetase 1)
- EARS2 (glutamyl-tRNA synthetase 2, mitochondrial)
- FARSA (phenylalanyl-tRNA synthetase subunit alpha)
- PSTK (phosphoseryl-tRNA kinase)
- MTFMT (mitochondrial methionyl-tRNA formyltransferase)
- HARS1 (histidyl-tRNA synthetase 1)
- AARS1 (alanyl-tRNA synthetase 1)
- NARS2 (asparaginyl-tRNA synthetase 2, mitochondrial)
- MARS2 (methionyl-tRNA synthetase 2, mitochondrial)
- KARS1 (lysyl-tRNA synthetase 1)
- DARS2 (aspartyl-tRNA synthetase 2, mitochondrial)
- FARS2 (phenylalanyl-tRNA synthetase 2, mitochondrial)
- IARS2 (isoleucyl-tRNA synthetase 2, mitochondrial)
- PTPRF (protein tyrosine phosphatase receptor type F)
- TARS3 (threonyl-tRNA synthetase 3)
- AARS2 (alanyl-tRNA synthetase 2, mitochondrial)
- LARS2 (leucyl-tRNA synthetase 2, mitochondrial)
- SEPSECS (Sep (O-phosphoserine) tRNA:Sec (selenocysteine) tRNA synthase)
- PARS2 (prolyl-tRNA synthetase 2, mitochondrial)
- FARSB (phenylalanyl-tRNA synthetase subunit beta)
- RARS2 (arginyl-tRNA synthetase 2, mitochondrial)
- VARS2 (valyl-tRNA synthetase 2, mitochondrial)
- WARS1 (tryptophanyl-tRNA synthetase 1)
- CARS1 (cysteinyl-tRNA synthetase 1)
- IARS1 (isoleucyl-tRNA synthetase 1)
- TARS2 (threonyl-tRNA synthetase 2, mitochondrial)
- WARS2 (tryptophanyl tRNA synthetase 2, mitochondrial)
- EPRS1 (glutamyl-prolyl-tRNA synthetase 1)
